# BL6649 (GRB10)

Organism: Homo sapiens
Source: Harmonizome dataset NURSA Protein Complexes
Set type: protein complex
Association: protein-protein complex associations by identification of protein in complex recovered using IP-MS
Measurement: protein complex by immuno-precipitation followed by mass spectrometry

Genes (298):
ACLY, ACTC1, ACTG1, ACTG2, ACTL6A, ANLN, API5, ARHGEF10, ARHGEF6, ARHGEF7, ARID1A, ASH2L, BYSL, C17orf75, C4B, CAD, CALML5, CAPRIN1, CCAR2, CCDC125, CCDC85C, CCT3, CCT4, CCT6A, CCT8,
CDK5RAP2, CEP152, CFL1, CHD5, CHD8, CKAP5, CSDE1, CSNK1E, CSTA, CTTN, CUL1, CUL2, CUX1, DARS1, DCD, DDB1, DDX17, DDX21, DDX39A, DDX5, DHX9, DIDO1, DNM1L, DNM2, DSP,
DYNLL2, EEF1A1, EEF1A2, EEF1G, EEF2, EIF4A1, EIF4A2, EIF4A3, EIF4ENIF1, ELOB, ELOC, ENO1, EPB41L2, EPRS1, EXOSC10, FAM91A1, FASN, FEN1, FHIP2A, FLNA, FLNB, FN1, G3BP1, G3BP2, GAPDH,
GATAD2B, GCN1, GIT1, GIT2, GPI, GRB10, GTF2I, GTF3C1, GTF3C2, GTF3C5, H1-0, H2BC10, H4C1, HCFC1, HDAC1, HELLS, HNRNPK, HNRNPM, HNRNPU, HOOK2, HRNR, HSP90AA1, HSP90AB1, HSPA1B, HSPA1L,
HSPA2, HSPA5, HSPA6, HSPA8, HSPB1, IGFBP3, ILF3, IQGAP1, KARS1, KDM2A, KIAA1958, KIFC1, KPNA1, KPNB1, LARS1, LASP1, LDHA, LIN54, LMNA, LTV1, MAD1L1, MAP7, MARS1, MARS2, MATR3,
MBLAC1, MCM2, MCM3, MCM4, MCM5, MCM6, MCM7, MKI67, MSH6, MTA2, MTMR12, MTPN, MYH10, MYH9, MYL6, MYO1E, NACC1, NAT10, NCOA6, NDRG1, NFAT5, NFRKB, NIBAN2, NOB1, NOLC1,
NPM1, NUCLEOLIN, NUMA1, PARP1, PAXIP1, PBRM1, PCBP1, PCBP2, PCBP3, PCMTD2, PCNT, PDXDC1, PEBP1, PFN1, PKM, PLCG1, PML, POLD1, PPIA, PRDX1, PRDX2, PRDX6, PRRC2A, PTBP1, PUF60,
QKI, RACGAP1, RALGAPA2, RANGAP1, RARS1, RAVER1, RBBP5, RBM39, RFC1, RFC2, RFC3, RFC5, RIF1, RPA1, RPL11, RPL21, RPL7A, RPLP0, RPLP2, RPRD2, RPS11, RPS12, RPS13, RPS14, RPS15A,
RPS16, RPS17, RPS18, RPS19, RPS2, RPS20, RPS23, RPS24, RPS25, RPS27A, RPS28, RPS3, RPS3A, RPS4X, RPS4Y1, RPS6, RPS7, RPS8, RPS9, RRP12, RUVBL1, RUVBL2, SAPCD2, SEC16A, SEPTIN9,
SFPQ, SIK1, SLC4A2, SLTM, SLX9, SMARCA4, SMARCA5, SMARCB1, SMARCC1, SMARCC2, SMARCD1, SMARCD2, SMARCE1, SMC1A, SMC3, SMC4, SNRNP200, SQSTM1, SRP14, SRPK1, SYNCRIP, TARDBP, TCOF1, TCP1, TFG,
TJP1, TJP3, TKT, TLK1, TLK2, TOP2A, TOPBP1, TP53BP2, TPI1, TPR, TPX2, TRIM28, TRIM33, TRIP13, TSR1, TTF2, TUBA1B, TUBA1C, TUBA3E, TUBA4A, TUBB, TUBB2A, TUBB3, TUBB4B, TUBB6,
TUBB7P, TUT7, U2AF1, UBA1, UBA52, UBAP2L, UBXN7, USP9X, VARS1, VIM, WASHC2A, WASHC5, WDR5, WRNIP1, XPO4, XRCC6, YWHAB, YWHAE, YWHAZ, ZC3H11A, ZC3HAV1, ZNF408, ZYX
